interleukin-11-mediated signaling pathway
Homo sapiens, Gene Ontology annotations

The series of molecular signals initiated by the binding of interleukin-11 to its receptor on the surface of a target cell, and ending with the regulation of a downstream cellular process, e.g. transcription.

Identifier: GO:0038154
Synonyms: IL-11-mediated signaling pathway; interleukin-11-mediated signalling pathway
Parent terms: is a cytokine-mediated signaling pathway
Aspect: biological process
Evidence codes: IDA direct assay; IEA electronic annotation; NAS non-traceable author statement

Genes annotated directly (7):
- CNTFR (ciliary neurotrophic factor receptor): involved in, IEA
- IL11 (interleukin 11): involved in, IDA PMID:33397952; NAS PMID:37985757
- IL11RA (interleukin 11 receptor subunit alpha): involved in, NAS PMID:37985757; IDA PMID:8637716
- IL6R (interleukin 6 receptor): involved in, IEA
- IL6ST (interleukin 6 cytokine family signal transducer): involved in, NAS PMID:37985757; IDA PMID:8637716
- JAK1 (Janus kinase 1): involved in, IDA PMID:8272872
- STAT3 (signal transducer and activator of transcription 3): involved in, IDA (part of cell differentiation) PMID:28781374

Complexes and other annotated entities (1):
- Interleukin 11-mIL11RA-IL-6ST receptor-ligand complex: involved in, NAS PMID:37985757
